Inh L1-2 Vip Wnt4 (id:285)
Homo sapiens, Enrichr library HuBMAP ASCT plus B augmented w RNAseq Coexpression

Set type: marker genes of a cell type
Resource: https://hubmapconsortium.github.io/ccf-asct-reporter/

Genes (101):
- ABCC8 (ATP binding cassette subfamily C member 8)
- ACTL6B (actin like 6B)
- ADCY1 (adenylate cyclase 1)
- ADCY8 (adenylate cyclase 8)
- ADCYAP1R1 (ADCYAP receptor type I)
- ADGRA1 (adhesion G protein-coupled receptor A1)
- ADGRB3 (adhesion G protein-coupled receptor B3)
- AQP4 (aquaporin 4)
- ASTN1 (astrotactin 1)
- ASXL3 (ASXL transcriptional regulator 3)
- ATP2B2 (ATPase plasma membrane Ca2+ transporting 2)
- ATP2B3 (ATPase plasma membrane Ca2+ transporting 3)
- ATRNL1 (attractin like 1)
- BRINP1 (BMP/retinoic acid inducible neural specific 1)
- BSN (bassoon presynaptic cytomatrix protein)
- CA10 (carbonic anhydrase 10 (inactive))
- CACNA1B (calcium voltage-gated channel subunit alpha1 B)
- CACNG7 (calcium voltage-gated channel auxiliary subunit gamma 7)
- CADM2 (cell adhesion molecule 2)
- CADPS (calcium dependent secretion activator)
- CCDC177 (coiled-coil domain containing 177)
- CHRNA4 (cholinergic receptor nicotinic alpha 4 subunit)
- CLVS2 (clavesin 2)
- CNTFR (ciliary neurotrophic factor receptor)
- CNTN2 (contactin 2)
- CNTNAP2 (contactin associated protein 2)
- CSRNP3 (cysteine and serine rich nuclear protein 3)
- CTNNA2 (catenin alpha 2)
- CTNNA3 (catenin alpha 3)
- CTNND2 (catenin delta 2)
- CUX2 (cut like homeobox 2)
- DLG2 (discs large MAGUK scaffold protein 2)
- DUSP26 (dual specificity phosphatase 26)
- ERC2 (ELKS/RAB6-interacting/CAST family member 2)
- GABRB3 (gamma-aminobutyric acid type A receptor subunit beta3)
- GAP43 (growth associated protein 43)
- GDAP1L1 (ganglioside induced differentiation associated protein 1 like 1)
- GRIA2 (glutamate ionotropic receptor AMPA type subunit 2)
- GRID2 (glutamate ionotropic receptor delta type subunit 2)
- GRM3 (glutamate metabotropic receptor 3)
- GRM8 (glutamate metabotropic receptor 8)
- HMGCLL1 (3-hydroxy-3-methylglutaryl-CoA lyase like 1)
- HS6ST3 (heparan sulfate 6-O-sulfotransferase 3)
- IGSF21 (immunoglobin superfamily member 21)
- JPH3 (junctophilin 3)
- KCNC1 (potassium voltage-gated channel subfamily C member 1)
- KCNQ2 (potassium voltage-gated channel subfamily Q member 2)
- KCTD8 (potassium channel tetramerization domain containing 8)
- KIF1A (kinesin family member 1A)
- KIF5C (kinesin family member 5C)
- LHFPL4 (LHFPL tetraspan subfamily member 4)
- LOC105379064 (uncharacterized LOC105379064)
- LRRTM1 (leucine rich repeat transmembrane neuronal 1)
- LRRTM3 (leucine rich repeat transmembrane neuronal 3)
- MAPK4 (mitogen-activated protein kinase 4)
- MMD2 (monocyte to macrophage differentiation associated 2)
- MPPED1 (metallophosphoesterase domain containing 1)
- NCAN (neurocan)
- NEFM (neurofilament medium chain)
- NOL4 (nucleolar protein 4)
- NRG3 (neuregulin 3)
- NRXN1 (neurexin 1)
- OLFM3 (olfactomedin 3)
- OPCML (opioid binding protein/cell adhesion molecule like)
- PAK5 (p21 (RAC1) activated kinase 5)
- PHYHIPL (phytanoyl-CoA 2-hydroxylase interacting protein like)
- PLPPR1 (phospholipid phosphatase related 1)
- PPFIA2 (PPFI scaffold protein A2)
- PTPN5 (protein tyrosine phosphatase non-receptor type 5)
- PTPRD (protein tyrosine phosphatase receptor type D)
- PURG (purine rich element binding protein G)
- RAB3C (RAB3C, member RAS oncogene family)
- RAPGEF4 (Rap guanine nucleotide exchange factor 4)
- RGS7BP (regulator of G protein signaling 7 binding protein)
- RIPPLY2 (ripply transcriptional repressor 2)
- SH3GL2 (SH3 domain containing GRB2 like 2, endophilin A1)
- SLC35F1 (solute carrier family 35 member F1)
- SLC6A1 (solute carrier family 6 member 1)
- SLITRK3 (SLIT and NTRK like family member 3)
- SNAP91 (synaptosome associated protein 91)
- SNCB (synuclein beta)
- SPOCK3 (SPARC (osteonectin), cwcv and kazal like domains proteoglycan 3)
- ST8SIA3 (ST8 alpha-N-acetyl-neuraminide alpha-2,8-sialyltransferase 3)
- STMN2 (stathmin 2)
- STMN4 (stathmin 4)
- SULT4A1 (sulfotransferase family 4A member 1)
- SYT4 (synaptotagmin 4)
- SYT9 (synaptotagmin 9)
- TCEAL2 (transcription elongation factor A like 2)
- TCEAL5 (transcription elongation factor A like 5)
- TMEM132E (transmembrane protein 132E)
- TMEM151B (transmembrane protein 151B)
- TMEM179 (transmembrane protein 179)
- TMEM200C (transmembrane protein 200C)
- TTBK1 (tau tubulin kinase 1)
- UBE2QL1 (ubiquitin conjugating enzyme E2 QL1)
- UNC79 (unc-79 subunit of NALCN channel complex)
- VSTM2B (V-set and transmembrane domain containing 2B)
- WNK3 (WNK lysine deficient protein kinase 3)
- ZDHHC22 (zDHHC palmitoyltransferase 22)
- ZNF536 (zinc finger protein 536)
